TMEM184A (Homo sapiens): relations recorded in MSigDB transcription factor motif sets

TMEM184A has its expression controlled by ETS2; FOXM1; MYOD1; REPIN1; TCF12; TCF3; TFAP4.